long COVID
Xenopus laevis, Alliance of Genome Resources disease annotations

A Coronavirus infectious disease that is characterized by long-term persistent and fluctuating symptoms, in individuals with COVID-19, persisting beyond three to four weeks, including the loss of the ability to smell and taste, breathlessness, fatigue, difficulty in breathing, difficulty concentrating, memory loss, confusion, headache, heart palpitations, chest pain, pain with deep breaths, dizziness, and tachycardia.

Identifier: DOID:0080848
Synonyms: chronic COVID-19; LONG COVID-19; PASC; post-acute sequelae of SARS-CoV-2 infection; POST-COVID-19 DISORDER; post-COVID syndrome
Parent terms: is a Coronavirus infectious disease
Evidence codes: IEA electronic annotation

Associated genes (2):
- ace2.S (angiotensin converting enzyme 2 S homeolog): implicated via orthology, IEA based on ACE2 (Hsa)
- ace2.L (angiotensin converting enzyme 2 L homeolog): implicated via orthology, IEA based on ACE2 (Hsa)
